Organism: Homo sapiens
Source: MSigDB 2026.2.Hs, Human Phenotype Ontology

Members (19):
OTC, MT-ND5, MT-ND6, MT-ND4, ATP5F1A, MT-ND1, ALDH18A1, MT-ND3, CA5A, NAGS, MRM2, CPS1, MT-ND2, PCK1, MT-TW, MT-TL1, MT-TK, MT-ATP6, MT-TV

Set: HP_DECREASED_CIRCULATING_CITRULLINE_CONCENTRATION
Decreased circulating citrulline concentration. The concentration of citrulline in the blood circulation is below the lower limit of normal. []
Exact source: HP:0003572
